MEF2D (myocyte enhancer factor 2D)
Homo sapiens, GTRD 20.06

Method: at least one ChIP-seq meta-cluster of the factor in the promoter, -1000 to +100 bp from the transcription start site

Bound genes (741):
7SK, ABCC3, AC004233.1, AC004233.2, AC004917.1, AC005381.1, AC008572.1, AC008760.2, AC010205.1, AC012065.1, AC016738.1, AC022784.6, AC027031.2, AC034102.3, AC040904.1, AC068205.1, AC068790.3, AC074029.3, AC084871.1, AC087239.1, AC090970.2, AC099681.2, AC100830.2, AC103724.3, AC103952.1,
AC104534.1, AC116021.1, AC125603.3, AC132872.1, AC145207.1, ACBD5, ACP2, ACTR3B, ACTR3C, ACYP1, ADAR, ADAT2, ADD1, ADGRD1, ADIPOR2, AFG2B, AHCYL2, AHI1, AKR1E2, AKT1S1, AL020994.1, AL034548.1, AL109945.1, AL122008.1, AL133467.2,
AL133551.1, AL137802.2, AL139099.4, AL139120.1, AL157400.5, AL357033.3, AL359710.1, AL450468.2, AL512598.1, AL627171.1, ALDH1A2, ALDH5A1, ALPL, AMH, AMN1, ANGPT1, ANGPTL4, ANKRD34A, ANKRD40, ANKRD55-AS1, ANPEP, ANXA11, AP000944.1, AP001099.1, AP005329.3,
AP2S1, AP3M2, AP3S2, AP5Z1, APIP, AQP1, AQR, ARHGAP1, ARID4A, ARMH4, ART1, ASAP3, ASB8, ASF1A, ASPH, ATAD2, ATF3, ATF7IP, ATF7IP2, ATG3, ATL3, ATP13A3, ATP2B4, ATP2C1, ATP5PF,
ATP6V0CP3, ATP8A2, BAX, BCAN-AS2, BCAS3, BCAT1, BCKDHA, BCL9L, BKGD, BLOC1S3, BMAL1, BMPR1A, BMS1P4, BMS1P4-AGAP5, BNIP3L, BOD1, BPTF, BRD3OS, BRME1, BRSK1, BRWD1, BUB1, BZW2, C11orf24, C12orf57,
C19orf38, C2CD3, C3orf86P, C5orf15, C6orf62, CABIN1, CACYBP, CALHM5, CARD8-AS1, CASC3, CASD1, CAT, CC2D1A, CCDC124, CCDC136, CCDC174, CCDC59, CCN1, CCNI, CCNL1, CCR5AS, CCRL2, CDCA3, CDKL3, CDYL,
CENPA, CENPK, CENPP, CEP120, CFLAR-AS1, CHD2, CHD4, CHD9NB, CHPT1, CILP, CKB, CLASP1, CLEC16A, CLPX, CMTM3, CNOT1, CNOT7, COA6, COA6-AS1, COL4A2, COMMD10, COX16, CP, CPAP, CPEB4,
CPNE2, CREB1, CREB3L2, CRYBG2, CTNNA2, CTNS, CUL4A, DACT3, DACT3-AS1, DAZAP1, DDN, DENND1A, DEPP1, DGCR8, DHRS3, DHX40, DHX58, DLGAP1-AS6, DNAJB2, DNM2, DNMT3B, DOCK6, DRG2, DUS1L, DUSP22,
DYNC2I2, DZIP1L, EFCAB14, EFHB, EIF2D, ELAPOR2, ELF2, ELOC, ENAM, ENC1, ENGASE, ENSG00000004866, ENSG00000137843, ENSG00000166272, ENSG00000169084, ENSG00000186854, ENSG00000187172, ENSG00000198948, ENSG00000227706, ENSG00000228432, ENSG00000229666, ENSG00000230789, ENSG00000231471, ENSG00000232046, ENSG00000232546,
ENSG00000232756, ENSG00000233058, ENSG00000233396, ENSG00000234946, ENSG00000235035, ENSG00000235494, ENSG00000235945, ENSG00000236056, ENSG00000239523, ENSG00000244009, ENSG00000244879, ENSG00000245552, ENSG00000248986, ENSG00000249540, ENSG00000250496, ENSG00000254427, ENSG00000255568, ENSG00000256681, ENSG00000256861, ENSG00000258529, ENSG00000258590, ENSG00000259899, ENSG00000260729, ENSG00000261304, ENSG00000263709,
ENSG00000264057, ENSG00000264920, ENSG00000266929, ENSG00000267082, ENSG00000267168, ENSG00000268015, ENSG00000271949, ENSG00000273345, ENSG00000277465, ENSG00000279268, ENSG00000279322, ENSG00000279581, ENSG00000280320, ENSG00000280331, ENSG00000282024, ENSG00000283485, EOGT, EPCIP-AS1, ERAP1, ERBIN, ERCC1, ERH, ERI1, ERVE-5, EVA1B,
EXOSC5, EXOSC6, EZH2, EZR, FAAP20, FAM131A, FANCA, FBXL5, FBXO4, FCHSD2, FHL2, FHL3, FKBP8, FNBP4, FOXK2, FSD2, GABARAP, GABPA, GABPB1, GALNT11, GBA1, GDAP1, GET4, GFI1B, GFY,
GGT1, GLT8D1, GLUD1P3, GNA12, GNA13, GNAS, GNG4, GNL3L, GOLGA3, GPCPD1, GPRC5C, GTF2IRD1, GYS1, HACD2, HBD, HCFC1, HDAC5, HDAC6, HDAC7, HDAC9, HDDC2, HEATR5A, HEATR5A-DT, HEXA, HEXA-AS1,
HJV, HMG20A, HNRNPA2B1, HNRNPC, HNRNPD, HPN, HROB, HSD17B12, HSPA9, HSPB1, HSPBP1, HTR5A, HUS1, IFRD2, IFTAP, IGF2BP3, IKBKB-DT, ILF3, ILF3-DT, IMPACT, INHA, INHBE, IRGQ, ITFG2, ITGAM,
ITGB5, JUN, KAT5, KBTBD8, KCNAB1, KCND2, KCNH2, KCNJ11, KCNN1, KCTD21-AS1, KDM3A, KDM5C, KHSRP, KIRREL2, KLF6, KLF7, KLHDC9, KLHL30, KNL1, LAMP1, LDLRAP1, LEKR1, LEMD2, LEPROTL1, LINC00635,
LINC00933, LINC01132, LINC01215, LINC01257, LINC01287, LINC01732, LINC01970, LINC02015, LINC02517, LINC02608, LINC02985, LINC03016, LINC03023, LMNA, LNX1, LNX1-AS2, LOC101926907, LOC101928894, LOC101929566, LOC105373496, LOC124900530, LOC124904154, LOC124904522, LOC124904546, LOC124904890,
LRP6, LRPPRC, LRRC28, LRRC39, LRRC77P, LRRC8C, LRRC8C-DT, LSM10, LSR, MADD, MADD-AS1, MAK16, MALSU1, MAP3K4, MAP3K7, MAP4K3, MAPK6, MARCHF1, MARCHF2, MAST4, MBD5, MCAT, MEAF6, MECOM, MEF2A,
MEF2C, MEF2D, Metazoa_SRP, METTL13, METTL25, MGME1, MID1IP1, MIR1205, MIR1284, MIR3115, MIR3187, MIR3684, MIR4276, MIR4729, MIR4766, MIR5093, MIR548AW, MIR584, MIR638, MIR7-3, MIR7-3HG, MIR7845, MIRLET7IHG, MKS1, MOG,
MOK, MRPL48, MRPL53, MTARC1, MTMR9, MTSS1, MTTP, MYBPHL, MYH7B, MYL12A, MYLK3, MYO18A, MYO18B, MYO3B-AS1, MYOM2, NAGLU, NAP1L1, NAV1, NBPF12, NDC1, NDRG4, NEK11, NEK6, NELFE, NFATC3,
NFX1, NIFKP7, NKTR, NOL8, NOP35P1, NOSIP, NPL, NR1H3, NR4A1, NR4A2, NRBF2, NRSN2, NRSN2-AS1, NUCKS1P1, NUP155, OBSL1, ODAD1, OFD1, OPLAH, OTUD5, P4HB, PANK1, PARK7, PARM1-AS1, PAX6,
PAXBP1, PCBP1-AS1, PCCB, PCID2, PDE3B, PDE4D, PDS5A, PEAK1, PEX13, PEX3, PHLPP2, PHRF1, PIAS1, PICALM, PIK3AP1, PIK3R3, PIP4K2A, PKN1, PLA2G12A, PLA2G4C, PLGRKT, PMS2P4, PNRC1, POGZ, PPFIA4,
PPM1G, PPP1R3D, PPP2R5A, PRELID3A, PRICKLE1, PRPSAP1, PRSS23, PRTFDC1, PSMA3-AS1, PSMB9, PTBP1, PTH2, PTMS, PTPA, PTPN4, PURB, PVT1, PYCR1, RAD9B, RAPGEF6, RBBP4, RFX2, RGS20, RHOB, RIN3,
RN7SKP114, RN7SKP192, RN7SL1, RN7SL446P, RN7SL760P, RNA5SP324, RNU1-108P, RNU1-19P, RNU5A-1, RNU5B-4P, RNU6-169P, RNU6-194P, RNU6-2, RNU6-927P, RNU7-1, RNVU1-15, RNVU1-26, RNVU1-28, RPF1, RPL10P7, RPL21P18, RPL21P92, RPL31, RPL36P10, RPS14,
RPS26, RPS29, RPS7, RTF1, S100A2, S100Z, SAE1, SAMD9L, SCRIB, SCYL2P1, SCYL3, SDAD1P1, SDE2, SEC14L1, SEC24C, SEC31B, SECISBP2, SEMA3C, SEPTIN4, SEPTIN5, SFT2D2, SGCA, SH3TC2-DT, SLC12A8, SLC35A5,
SLC35D4, SLC38A1, SLC39A9, SLC41A1, SLC7A8, SLC8B1, SLC9A1, SMCO1, SNHG20, SNORA25, SNORA32, SNX5, SOD2, SORD2P, SP2, SP8, SPACA6, SPAG5, SPATA2, SPATS2L, SPDL1, SPG11, SPHK1, SPINK4, SPRED1,
SQSTM1, SRRM5, ST3GAL2, STAG3L4, STRIP1, STXBP5-AS1, SUCLA2, SUGCT-AS1, SUGT1P1, SULT1A2, SUMO2, SUN1, SUN3, SYCN, SYNPO2L, SYT12, TAF1D, TAP1, TARS2, TBC1D17, TBCD, TBL1X, TBPL1, TCERG1, TCTN1,
TEX52, TFAP2A, THBS3-AS1, TIAL1, TIMM50, TKT, TLR5, TM9SF4, TMBIM1, TMCC2, TMED1, TMEM14B, TMEM161B, TMEM187, TMEM248, TMEM259, TMEM268, TMEM38B, TNS3, TOLLIP, TOMM40, TOR1A, TPGS1, TRAPPC2, TRAPPC6A,
TRAPPC9, TRIB1, TRIB3, TRIM33, TRIM38, TRMT13, TRNAU1AP, TSC1, TSC22D1, TSLIG1, TSSK3, TTC23, TTLL12, TTLL4, TUBA1B, TULP2, TXNDC11, U2AF2, U62317.2, UBA5, UBAP2, UBE2B, UBE2I, UBE2O, UBE2Q2P1,
UBE2V1P4, UBR1, UFSP1, UHMK1, USF1, USP48, USP6NL, UTP11, VDAC2, VLDLR-AS1, VMP1, VPS28, VPS29, VPS33A, VWA7, WBP2, WDPCP, WDR36, WNK1, WTAP, XRRA1, YWHAH, Y_RNA, ZBED5, ZBED5-AS1,
ZBTB44, ZBTB44-DT, ZC3H6, ZCCHC10, ZCCHC7, ZFAND5, ZFYVE1, ZNF175, ZNF24, ZNF341, ZNF408, ZNF436, ZNF503-AS1, ZNF513, ZNF576, ZSCAN31
